# guanosine tetraphosphate binding

Organism: Escherichia coli K-12
Source: Gene Ontology annotations
Aspect: molecular function
Evidence codes: IDA direct assay; IEA electronic annotation

Binding to guanosine tetraphosphate (5'-ppGpp-3'), a guanosine bisphosphate having diphosphate groups at both the 3' and 5'-positions.

Genes annotated directly (35):
- hypB (hydrogenase isoenzymes Ni(2(+)) incorporation protein HypB): enables, IDA PMID:29511080
- tufB (translation elongation factor Tu 2): enables, IDA PMID:30559427; IEA
- der (50S ribosomal subunit stability factor): enables, IDA PMID:24822275; IDA PMID:30559427
- tufA (translation elongation factor Tu 1): enables, IDA PMID:30559427; IEA
- rsgA (ribosome small subunit-dependent GTPase A): enables, IDA PMID:29511080; IDA PMID:30559427
- dksA (RNA polymerase-binding transcription factor DksA): enables, IDA PMID:30559427
- IF-2: enables, IDA PMID:16968770; IDA PMID:30559427; IEA
- obgE (GTPase ObgE): enables, IDA PMID:30559427
- folC (bifunctional folylpolyglutamate synthetase/dihydrofolate synthetase): enables, IDA PMID:30559427
- pgk (phosphoglycerate kinase): enables, IDA PMID:30559427
- speC (constitutive ornithine decarboxylase): enables, IDA PMID:30559427
- cmk (cytidylate kinase): enables, IDA PMID:30559427
- upp (uracil phosphoribosyltransferase): enables, IDA PMID:30559427
- gnd (6-phosphogluconate dehydrogenase, decarboxylating): enables, IDA PMID:30559427
- guaB (inosine 5'-monophosphate dehydrogenase): enables, IDA PMID:30559427
- era (30S ribosomal subunit maturation GTPase Era): enables, IDA PMID:29511080; IDA PMID:30559427
- gpmA (2,3-bisphosphoglycerate-dependent phosphoglycerate mutase): enables, IDA PMID:30559427
- lepA (30S ribosomal subunit biogenesis factor LepA): enables, IDA PMID:29511080; IDA PMID:30559427; IEA
- icd (isocitrate dehydrogenase): enables, IDA PMID:30559427
- ppx (exopolyphosphatase): enables, IDA PMID:30559427
- purA (adenylosuccinate synthetase): enables, IDA PMID:30559427
- cadA (lysine decarboxylase 1): enables, IDA PMID:21278708
- prfC (peptide chain release factor RF3): enables, IDA PMID:22975312; IDA PMID:30559427; IEA
- purB (adenylosuccinate lyase): enables, IDA PMID:30559427
- mpl (UDP-N-acetylmuramate--L-alanyl-gamma-D-glutamyl-meso-2,6-diaminoheptanedioate ligase): enables, IDA PMID:30559427
- hpt (hypoxanthine phosphoribosyltransferase): enables, IDA PMID:29511080; IDA PMID:30559427
- gsk (inosine/guanosine kinase): enables, IDA PMID:30559427
- bipA (50S ribosomal subunit assembly factor BipA): enables, IDA PMID:30559427; IEA
- purF (amidophosphoribosyltransferase): enables, IDA PMID:30559427
- fusA (elongation factor G): enables, IDA PMID:30559427; IEA
- ppnN (nucleotide 5'-monophosphate nucleosidase): enables, IDA PMID:29511080; IDA PMID:31023582
- gpt (xanthine-guanine phsophoribosyltransferase): enables, IDA PMID:29511080; IDA PMID:30559427
- purC (phosphoribosylaminoimidazole-succinocarboxamide synthase): enables, IDA PMID:30559427
- gdhA (glutamate dehydrogenase): enables, IDA PMID:30559427
- hflX (ribosome rescue factor HflX): enables, IDA PMID:29511080; IEA

Identifier: GO:0097216
Synonyms: 5'-ppGpp-3' binding
Parent terms: is a guanyl ribonucleotide binding; is a anion binding
